Organism: Homo sapiens
Source: Probes & Drugs

Targets (8):
- OPRK1 (opioid receptor kappa 1): biochemical pActivity 4.77
- PDE3A (phosphodiesterase 3A): biochemical pActivity 5.33
- CHRM1 (cholinergic receptor muscarinic 1): biochemical pActivity 5.42
- HRH3 (histamine receptor H3): biochemical pActivity 5.21
- KCNH2 (potassium voltage-gated channel subfamily H member 2): biochemical pActivity 5.59
- DRD3 (dopamine receptor D3): biochemical pActivity 5.05
- PDE4D (phosphodiesterase 4D): biochemical pActivity 4.66
- CYP3A4 (cytochrome P450 family 3 subfamily A member 4): biochemical pActivity 7.05

Compound: PIPERAQUINE
